GO term: oxidoreductase activity, acting on a sulfur group of donors, NAD(P) as acceptor
Species: Candidozyma auris
Database: Gene Ontology annotations
Description: Catalysis of an oxidation-reduction (redox) reaction in which a sulfur-containing group acts as a hydrogen or electron donor and reduces NAD or NADP.
Identifier: GO:0016668
Synonyms: oxidoreductase activity, acting on NADH or NADPH, disulfide as acceptor; oxidoreductase activity, acting on NADH or NADPH, disulphide as acceptor; oxidoreductase activity, acting on sulphur group of donors, NAD or NADP as acceptor
Parent terms: is a oxidoreductase activity, acting on a sulfur group of donors
Child terms with annotated genes: dihydrolipoyl dehydrogenase (NADH) activity (1); glutathione-disulfide reductase (NADPH) activity (1); protein-disulfide reductase [NAD(P)H] activity (1)
Aspect: molecular function
Evidence codes: IEA electronic annotation

Genes annotated directly (2):
- B9J08_003819: enables, IEA
- B9J08_000976: enables, IEA

Further genes annotated to more specific terms (3):
- CJI97_000995
- CJI97_001516
- CJI97_003892
